Gene set: outer dynein arm assembly (GO:0036158)
Species: Danio rerio
Database: FishEnrichr library GO Biological Process 2018
Set type: genes annotated to a Gene Ontology biological process

Genes (12):
dnah5, dnah5l, dnai1.1, dnai2a, dnai2b, dnal1, lrrc23, lrrcc1, lrriq1, odad1, odad3, zmynd10
